# GOBP_STEM_CELL_DIFFERENTIATION

Organism: Homo sapiens
Source: MSigDB 2026.2.Hs, GO biological process

stem cell differentiation

Members (174):
ABL1, ACE, ARB2A, BATF, BGLAP, BMP4, BMP7, BMPR1A, BMPR2, CDC42, CDH2, CHD3, CHD4, CORO1C, CTNNB1, CUL1, CYP26C1, DHX36, DNMT3L, ECE2, EDN1, EDNRA, EIF2AK2, ELL3, EPCAM,
EPOP, ERBB4, ESR1, ESRRB, FBXL17, FGF12, FGF2, FGFR2, FN1, FOLR1, FOXC1, FOXO4, FRZB, FZD1, GATAD2A, GATAD2B, GDNF, GFAP, GPM6A, GREM1, GSC, GSK3B, HAND2, HDAC1, HDAC2,
HES1, HES5, HMGA2, HNRNPU, HOXB4, HSPA9, HTR2B, ITCH, JAG1, JARID2, KAT5, KBTBD8, KIT, KLHL12, LBH, LIN28A, LMBR1L, LRP6, LTBP3, MBD3, MEF2C, MEOX1, METTL3, METTL5, MIR146A,
MIR302B, MIR346, MIR372, MLLT3, MSI2, MTA1, MTA2, MTA3, MTCH2, MTF2, MYOCD, N4BP2L2, NELFB, NFE2L2, NKX2-5, NOLC1, NOTCH1, NR5A2, NR6A1, NRG1, NRP1, NRP2, NRTN, NSUN2, NUDT21,
OCIAD1, OSM, OSR1, OTUD5, PAX2, PDCD6, PDGFRA, PDX1, PEF1, PHACTR4, PHF19, PHF5A, PHOX2B, PITX2, PRICKLE1, PRKDC, PSMD11, PTN, PTPRC, PUM1, PUS7, RADIL, RBBP4, RBBP7, RBM24,
RBPJ, RBX1, REST, SEMA3A, SEMA3C, SEMA3D, SEMA3F, SETD1A, SETD2, SETD6, SFRP1, SHH, SIRT6, SIX1, SKP1, SLC4A11, SMAD1, SMAD5, SMAD9, SMYD5, SNAI2, SOX10, SOX21, SOX5, SOX6,
SOX8, SOX9, SP7, SRF, TAPT1, TBX1, TBX2, TBX5, TBXT, TCF15, TCOF1, TGFB2, TGFBR2, TMSB4X, TP53, TRIM6, UFL1, WNT3, WNT7A, WNT8A, YTHDF2, ZFP36L2, ZIC3, ZNF281

Exact source: GO:0048863
